Bromodomain and PHD finger containing 1 (BRPF1)
Therapeutic Target Database, literature-reported target

Gene: BRPF1
Synonyms: Protein Br140; Peregrin; Bromodomain and PHD finger-containing protein 1; BR140
Function: Component of the MOZ/MORF complex which has a histone H3 acetyltransferase activity. Preferentially mediates histone H3-K23 acetylation. Positively regulates the transcription of RUNX1 and RUNX2.

Drugs by highest clinical status
Investigative: PFI-4 (inhibitor); PMID25408830C3 (inhibitor); OF-1 (inhibitor); PMID25408830C1 (inhibitor); PMID25974391C34 (inhibitor); PMID25408830C2 (inhibitor); NI-57 (inhibitor)
